Contracture of the distal interphalangeal joint of the fingers
Homo sapiens, Human Phenotype Ontology gene annotations

Chronic loss of joint motion in one or more distal interphalangeal joints of the fingers.

Identifier: HP:0009697
Parent terms: is a Interphalangeal joint contracture of finger
Child terms with annotated genes: Contracture of the distal interphalangeal joint of the 4th finger (1)

Genes with this phenotype in their diseases (5):
- IDUA (alpha-L-iduronidase): Hurler-Scheie syndrome (OMIM:607015, 1/1)
- KMT2A (lysine methyltransferase 2A): Wiedemann-Steiner syndrome (OMIM:605130, 2/5)
- LMX1B (LIM homeobox transcription factor 1 beta): Nail-patella syndrome (ORPHA:2614, occasional)
- SOX9 (SRY-box transcription factor 9): campomelic dysplasia (OMIM:114290, 1/5)
- TOR1AIP1 (torsin 1A interacting protein 1): autosomal recessive limb-girdle muscular dystrophy type 2Y (OMIM:617072, 1/2)

Further genes annotated to more specific terms (1):
SIN3A
